# ATP2C1

Organism: Homo sapiens
Source: miEAA, NPInter mature

microRNAs (25):
hsa-miR-1245a, hsa-miR-132-3p, hsa-miR-135a-5p, hsa-miR-135b-3p, hsa-miR-139-3p, hsa-miR-17-3p, hsa-miR-1914-3p, hsa-miR-19a-3p, hsa-miR-19b-1-5p, hsa-miR-20b-3p, hsa-miR-212-3p, hsa-miR-219a-2-3p, hsa-miR-221-3p, hsa-miR-3119, hsa-miR-3133, hsa-miR-3140-3p, hsa-miR-3160-3p, hsa-miR-34b-3p, hsa-miR-362-3p, hsa-miR-369-3p, hsa-miR-4303, hsa-miR-520f-3p, hsa-miR-548x-3p, hsa-miR-558, hsa-miR-645
